Organism: Homo sapiens
Source: ChEA3 tissue library, other lower GI
Content: genes co-expressed with the factor in samples of this tissue

Co-expressed genes (299):
BNC1 MEST ZNF521 AKAP12 MEIS2 PBX3 ANOS1 BNC2 ZNF804A PRSS35 KCNT2 MPDZ HMGA2 FAT4 DRP2 PEG10 ROBO1 SEMA3A PHLDB2 CNTN6 FSTL1 PCDH18 SOX11 PTPRD SH3GL3
TENM3 CDON CDK6 KCNH7 PDE1A TP53BP2 CDK14 FBN1 PCDH9 ANKRD50 NRK SCRN1 ZEB2 IQCJ SLIT2 PBX1 PDE5A SNRPGP12 GLI3 NXPH2 LRRN3 GFRA1 IL1RAPL1 RP11-648L3.1 MYH10
INA MYO1B FOXP2 ST6GALNAC3 COL5A2 CHRM2 PDGFD PPP1R3C RBMS3 IGFBPL1 CKAP5 AJUBA EML1 TMEFF2 HNRNPA1P29 RP11-21G15.1 PKIA KLF12 COLEC10 RBFOX2 SEMA3D PARD3B HS3ST5 KDM5B IPO5
FIGN TUSC3 PLAG1 MAP1B NECTIN3 ZDBF2 CTD-2265D6.2 IARS1 MTRNR2L11 TMOD2 NRG3 GAB1 PPP2R3A ROR1 LAMA4 C1orf198 APC FZD7 PJA1 CEP170 PANX1 FAT3 SORCS3 MTCL1 SLITRK1
NRP2 CBL KIRREL1 MAML2 TMEM131L CDC42BPA FAT1 GPC6 ATRNL1 ARHGAP31 SGCD PIEZO2 BICC1 ZBTB39 IGF2BP2 DGKI IGF2BP1 ADGRL3 DSEL RTL9 DOCK1 ANK2 SACS VAT1L TANC2
DLC1 RP11-381E24.4 NOL4 VCL FIBIN MYT1 NID2 GSK3B DSE NTF4 IPO9 SGCE GPC3 RYR2 TNS3 AKT3 DPYSL2 LAMC1 CCDC88A TMEM178B WASF3 NOTCH2 PLS3 MPZL1 CBX5
SLC5A7 CCDC136 TBC1D5 MEOX2 TRIO FBXL7 EXOC2 PFN2 DCLK2 MESTP3 GLI2 CAMSAP1 RPS15AP3 MAP2 STOX2 ZNF518B HDAC1P1 TET1 ADNP2 AFAP1 FMNL3 HADHAP1 GPRASP2 ZNF134 AFP
SYNJ2 ROBO2 COL14A1 ANAPC1 SLC41A1 HMGN1P2 LRRTM3 RP11-713H12.2 ANKMY2 KIAA0408 KIDINS220 EXT1 GATAD2B KANK4 PDGFC DUSP10 TENM4 SH3GL2 MAPK10 ARID2 RPL17P19 MTND6P32 PALM2AKAP2 MYLK FKBP9
KLHL4 ZNF462 RIMS3 PSG7 ARHGAP28 SERTAD2 NFU1P2 MXRA5 ARHGAP24 SETBP1 AL109923.1 TSPYL5 DDAH1 NRG1 FBN2 DCX CLASP1 PTGER3 NCAM2 NAV1 ASCL1 ZIK1 TENM1 RP11-311B14.1 BMPR2
PDZRN4 RP11-777B9.1 MSH6 NR3C1 SLC16A2 RP11-351O1.3 TMEM47 CNN3 TTC28 DOCK11 KCNQ5 GIT2 HIVEP1 ADGRL2 CNTNAP2 CALU SEPTIN14P12 ARHGAP23 SEPTIN11 DISP1 SCAF8 MID2 EIF4G2 AC011155.1 SLC8A3
RFX7 CTNNA3 TMEM225 GRID2 CDH19 SPRED2 DMD TAB2 MAPRE2 MKX SEC31A ZNF106 SVEP1 WNK3 RECK MDFIC THRB HACD3 NIPAL4 FZD4 FERMT2 PCDHGB5 PCDHGC4 WASF1P1 CAND1
KDM1A PLXDC2 ICE1 ST8SIA3 OLFML2A SCN9A HEG1 SNTB1 ZNF281 KLHL11 LDHAL6DP SPIRE1 NTNG1 EPB41L1 C1QBPP2 ADGRB3 ZNF354B RAPGEF2 RP11-491H9.3 RP11-381E24.1 MGAT5 KIF3C PGAP1 SGO1P1

Transcription factor: ZFHX4 (zinc finger homeobox 4)
